retinitis pigmentosa 84
Homo sapiens, Alliance of Genome Resources disease annotations

A retinitis pigmentosa characterized by onset of night blindness between ages 3 and 4 years and complete blindness as early as age 7 that has material basis in homozygous or compound heterozygous mutation in the DHX38 gene on chromosome 16q22.2.

Identifier: DOID:0112141
Synonyms: DHX38-RELATED CONDITION; RP84
Parent terms: is a autosomal recessive disease; is a retinitis pigmentosa
Evidence codes: IAGP association of genotype and phenotype

Associated genes (1):
- DHX38 (DEAH-box helicase 38): implicated, IAGP
